Vulvar cancer
Homo sapiens, Enrichr library Rare Diseases GeneRIF ARCHS4 Predictions

Set type: genes associated with a disease
Resource: https://www.ncbi.nlm.nih.gov/gene/about-generif

Genes (200):
ABCC1, ACTN1, ACTN4, ACTR2, ADAM15, AKT1, AKT1S1, ANAPC2, ANKRD52, AP1B1, APH1A, ARHGEF2, ATP13A3, ATXN2L, ATXN7L3, B4GALT5, BAG6, BAX, BCL3, BCL9L, BLTP2, CALR, CANT1, CAPN1, CAPNS1,
CAPZB, CARM1, CCAR2, CCDC71, CENPB, CHMP4B, CHPF2, CHTF8, CLPTM1, CMTR1, CNOT12, CORO1B, CTNNA1, CYFIP1, DCAF15, DLST, DNM2, EHD1, EHD4, EIF3B, EIF4G1, EIF4H, ELF4, ERF, ETF1,
FAM120A, FBRS, FBXL19, FLII, FLNA, FOSL2, GAK, GANAB, GATAD2A, GCN1, GIPC1, GNAI2, GNB1, GNB2, GPR107, GRINA, GRN, HDAC1, HDGF, HDLBP, HELZ2, HNRNPL, HNRNPUL1, IER3, INCENP,
INF2, INPPL1, INTS1, IRAK1, ISY1-RAB43, ITPR3, JUP, KDM5C, KHNYN, KHSRP, KLF16, LAD1, LAMP1, LASP1, LMNA, LMNB1, LMNB2, LRP10, LRRC59, MAPKAPK2, MGAT1, MGAT4B, MICALL1, MINK1, MMP14,
MOGS, MTA2, MYH9, MYO1C, MYO1E, MYO9B, MYOF, NACC1, NDST1, NECTIN2, NELFB, NFKB1, NFKB2, NIBAN2, NOP9, NUCB1, OGFR, P4HB, PCNX3, PDIA3, PES1, PHRF1, PI4K2B, PIEZO1, PIM3,
PKM, PKP3, PLCB3, PLXNB2, PNPLA6, PPP6R1, PRKCSH, PRPF19, PRRC2A, PSMD3, PTBP1, PTPA, PTPN1, PXN, RAB1B, RAB35, RAB5C, RAD23B, RARG, RAVER1, RNF145, RNF19B, RPS6KA4, SART1, SBNO2,
SCAF1, SDC1, SDF4, SEC16A, SEC61A1, SENP3, SEPTIN9, SERINC2, SHC1, SLC39A7, SLC4A2, SLC7A1, SLC9A1, SMARCD2, SMG5, SPINT1, SRC, ST14, STK24, STRN4, SUPT6H, SURF4, SZRD1, TAOK2, TFE3,
TICAM1, TKT, TM9SF3, TMBIM1, TMED9, TMEM250, TMEM63B, TNIP1, TPD52L2, TPM4, TRAF7, TRAPPC10, TRIM25, TRIM28, TRIP10, U2AF2, UBE2Z, UBP1, UPF1, VASP, VCP, WDR1, YKT6, ZC3H12A, ZDHHC5
